Organism: Homo sapiens
Source: GenCC gene-disease validity submissions

Genes (1):
- SLC19A1 (solute carrier family 19 member 1): limited (autosomal recessive, ClinGen) PMID:11266438 PMID:24691418

Disease: immunodeficiency 114, folate-responsive
Identifier: MONDO:0957955
